HCN channel complex
Xenopus tropicalis, Gene Ontology annotations

A cation ion channel with a preference for K+ over Na+ ions, which is activated by membrane hyperpolarization, and consists of a tetramer of HCN family members. Some members of this family (HCN1, HCN2 and HCN4) are also activated when cAMP binds to their cyclic nucleotide binding domain (CNBD). Channel complexes of this family play an important role in the control of pacemaker activity in the heart.

Identifier: GO:0098855
Synonyms: K/Na hyperpolarization-activated cyclic nucleotide-gated channel complex; potassium/sodium hyperpolarization-activated cyclic nucleotide-gated channel complex
Parent terms: is a voltage-gated potassium channel complex
Aspect: cellular component
Evidence codes: IBA biological aspect of ancestor

Genes annotated directly (3):
- hcn1 (hyperpolarization activated cyclic nucleotide gated potassium channel 1): part of, IBA
- hcn2 (hyperpolarization activated cyclic nucleotide gated potassium channel 2): part of, IBA
- hcn4 (hyperpolarization activated cyclic nucleotide gated potassium channel 4): part of, IBA
